Drug targets in DrugBank (Homo sapiens), target genes, then the drug

DPP4: (1S,3S,5S)-2-{(2S)-2-amino-2-[(1R,3S,5R,7S)-3-hydroxytricyclo[3.3.1.1~3,7~]dec-1-yl]acetyl}-2-azabicyclo[3.1.0]hexane-3-carbonitrile
DPP4: (2R)-4-(2-BENZOYL-1,2-DIAZEPAN-1-YL)-4-OXO-1-(2,4,5-TRIFLUOROPHENYL)BUTAN-2-AMINE
DPP4: (2R)-4-[(8R)-8-METHYL-2-(TRIFLUOROMETHYL)-5,6-DIHYDRO[1,2,4]TRIAZOLO[1,5-A]PYRAZIN-7(8H)-YL]-4-OXO-1-(2,4,5-TRIFLUOROPHENYL)BUTAN-2-AMINE
DPP4: (2R)-N-[(2R)-2-(DIHYDROXYBORYL)-1-L-PROLYLPYRROLIDIN-2-YL]-N-[(5R)-5-(DIHYDROXYBORYL)-1-L-PROLYLPYRROLIDIN-2-YL]-L-PROLINAMIDE
DPP4: (2R,3R)-7-(methylsulfonyl)-3-(2,4,5-trifluorophenyl)-1,2,3,4-tetrahydropyrido[1,2-a]benzimidazol-2-amine
DPP4: (2S)-2-cyano-1-(4-phenyl-L-phenylalanyl)pyrrolidine
DPP4: (2S,3S)-3-AMINO-4-(3,3-DIFLUOROPYRROLIDIN-1-YL)-N,N-DIMETHYL-4-OXO-2-(TRANS-4-[1,2,4]TRIAZOLO[1,5-A]PYRIDIN-6-YLCYCLOHEXYL)BUTANAMIDE
DPP4: (2S,3S)-3-AMINO-4-[(3S)-3-FLUOROPYRROLIDIN-1-YL]-N,N-DIMETHYL-4-OXO-2-(TRANS-4-[1,2,4]TRIAZOLO[1,5-A]PYRIDIN-5-YLCYCLOHEXYL)BUTANAMIDE
DPP4: (2S,3S)-3-{3-[2-chloro-4-(methylsulfonyl)phenyl]-1,2,4-oxadiazol-5-yl}-1-cyclopentylidene-4-cyclopropyl-1-fluorobutan-2-amine
DPP4: (2S,3S)-3-{3-[4-(METHYLSULFONYL)PHENYL]-1,2,4-OXADIAZOL-5-YL}-1-OXO-1-PYRROLIDIN-1-YLBUTAN-2-AMINE
DPP4: (2S,3S)-4-cyclopropyl-3-{(3R,5R)-3-[2-fluoro-4-(methylsulfonyl)phenyl]-1,2,4-oxadiazolidin-5-yl}-1-[(3S)-3-fluoropyrrolidin-1-yl]-1-oxobutan-2-amine
DPP4: (2s)-Pyrrolidin-2-Ylmethylamine
DPP4: (3R)-4-[(3R)-3-AMINO-4-(2,4,5-TRIFLUOROPHENYL)BUTANOYL]-3-METHYL-1,4-DIAZEPAN-2-ONE
DPP4: (3R,4R)-1-{6-[3-(METHYLSULFONYL)PHENYL]PYRIMIDIN-4-YL}-4-(2,4,5-TRIFLUOROPHENYL)PIPERIDIN-3-AMINE
DPP4: (3R,4R)-4-(pyrrolidin-1-ylcarbonyl)-1-(quinoxalin-2-ylcarbonyl)pyrrolidin-3-amine
DPP4: (3R,4S)-1-(3,4-DIMETHOXYPHENYL)-3-(3-METHYLPHENYL)PIPERIDIN-4-AMINE
DPP4: (3R,4S)-1-[6-(6-METHOXYPYRIDIN-3-YL)PYRIMIDIN-4-YL]-4-(2,4,5-TRIFLUOROPHENYL)PYRROLIDIN-3-AMINE
DPP4: (3R,4S)-1-{6-[3-(METHYLSULFONYL)PHENYL]PYRIMIDIN-4-YL}-4-(2,4,5-TRIFLUOROPHENYL)PYRROLIDIN-3-AMINE
DPP4: (4R,5R)-5-AMINO-1-[2-(1,3-BENZODIOXOL-5-YL)ETHYL]-4-(2,4,5-TRIFLUOROPHENYL)PIPERIDIN-2-ONE
DPP4: (7R,8R)-8-(2,4,5-trifluorophenyl)-6,7,8,9-tetrahydroimidazo[1,2-a:4,5-c']dipyridin-7-amine
DPP4: (S)-2-[(R)-3-amino-4-(2-fluorophenyl)butyryl]-1,2,3,4-tetrahydroisoquinoline-3-carboxamide
DPP4: 1-(1-phenylcyclopentyl)methylamine
DPP4: 1-biphenyl-2-ylmethanamine
DPP4: 2-({2-[(3R)-3-AMINOPIPERIDIN-1-YL]-4-OXOQUINAZOLIN-3(4H)-YL}METHYL)BENZONITRILE
DPP4: 2-({8-[(3R)-3-AMINOPIPERIDIN-1-YL]-1,3-DIMETHYL-2,6-DIOXO-1,2,3,6-TETRAHYDRO-7H-PURIN-7-YL}METHYL)BENZONITRILE
DPP4: 2-Amino-3-Methyl-1-Pyrrolidin-1-Yl-Butan-1-One
DPP4: 4'-[(1R)-1-amino-2-(2,5-difluorophenyl)ethyl]biphenyl-3-carboxamide
DPP4: 4-Iodo-L-phenylalanine
DPP4: 4-[(3R)-3-Amino-4-(2,4,5-trifluorophenyl)butanoyl]-3-(2,2,2-trifluoroethyl)-1,4-diazepan-2-one
DPP4: 4-[(3R)-3-{[2-(4-FLUOROPHENYL)-2-OXOETHYL]AMINO}BUTYL]BENZAMIDE
DPP4: 5-(Aminomethyl)-6-(2,4-Dichlorophenyl)-2-(3,5-Dimethoxyphenyl)Pyrimidin-4-Amine
DPP4: 6-(4-{(1S,2S)-2-AMINO-1-[(DIMETHYLAMINO)CARBONYL]-3-[(3S)-3-FLUOROPYRROLIDIN-1-YL]-3-OXOPROPYL}PHENYL)-1H-[1,2,4]TRIAZOLO[1,5-A]PYRIDIN-4-IUM
DPP4: 7-(aminomethyl)-6-(2-chlorophenyl)-1-methyl-1H-benzimidazole-5-carbonitrile
DPP4: 7-BENZYL-1,3-DIMETHYL-8-PIPERAZIN-1-YL-3,7-DIHYDRO-PURINE-2,6-DIONE
DPP4: ABT-341
DPP4: AMG-222
DPP4: Alogliptin
DPP4: Anagliptin
DPP4, HDAC2, NR1I3, AHR, HMGCR: Atorvastatin
DPP4: Bisegliptin
